SARS coronavirus nsp9-pp1a/pp1ab (gene: orf1ab) from Virus-Host PPI P-HIPSTer 2020
Homo sapiens, Enrichr library COVID-19 Related Gene Sets 2021

Set type: gene sets from coronavirus studies: infection signatures, host interactors and screen hits
Resource: https://maayanlab.cloud/covid19/

Genes (13):
UBC, SRC, CD8A, ARHGEF4, APP, GRB2, BAG3, UBB, STAT1, ATM, ISG15, HSPA5, STAT3
